microRNA set: miRNA-mediated gene silencing by mRNA destabilization (GO:0035279)
Species: Mus musculus
Database: miEAA, GO Annotations mature

microRNAs (11):
mmu-miR-155-5p mmu-miR-326-3p mmu-miR-466a-3p mmu-miR-466e-3p mmu-miR-128-3p mmu-miR-350-3p mmu-miR-195a-5p mmu-miR-124-3p mmu-miR-466g mmu-miR-674-5p mmu-miR-99a-5p
